Organism: Rattus norvegicus
Source: Gene Ontology annotations
Aspect: biological process
Evidence codes: IEA electronic annotation; ISO sequence orthology; ISS sequence or structural similarity

Genes annotated directly (3):
- Hif1a (hypoxia inducible factor 1 subunit alpha): acts upstream of or within, ISO
- Foxe3 (forkhead box E3): involved in, IEA; ISO; ISS PMID:17064680
- Vhl (von Hippel-Lindau tumor suppressor): acts upstream of or within, ISO

Genes annotated directly: involved in, ISO (4):
Hipk1 Hipk2 Pax6 Pitx2

GO term: iris morphogenesis
The process in which the iris is generated and organized. The iris is an anatomical structure in the eye whose opening forms the pupil. The iris is responsible for controlling the diameter and size of the pupil and the amount of light reaching the retina.
Identifier: GO:0061072
Parent terms: is a anatomical structure morphogenesis; part of camera-type eye morphogenesis
